Organism: Homo sapiens
Source: Enrichr library GlyGen Glycosylated Proteins 2022
Set type: proteins carrying a glycan
Resource: https://www.glygen.org/

Genes (22):
GYPB, LPA, CGB3, CGA, PLG, TF, EPO, APOC3, GC, MUC1, PTPRC, GP1BA, SHBG, CHGA, MMP9, GYPA, MUC7, MUC5B, IL2, THPO, GYPC, SPN

Gene list: G65562ZE
